Clostridium difficile Toxin B (CD toxB)
Therapeutic Target Database, successful target

Gene: CD toxB
Synonyms: Toxin B
EC number: EC 3.4.22.-
Function: Cytotoxin.

Drugs by highest clinical status
Approved: Bezlotoxumab (modulator)
Phase 3: MK-3415A
